Organism: Homo sapiens
Source: Harmonizome dataset PFOCR Pathway Figure Associations 2023
Set type: pathway

Genes (7):
- BAD (BCL2 associated agonist of cell death)
- GSK3B (glycogen synthase kinase 3 beta)
- IRS1 (insulin receptor substrate 1)
- MDM2 (MDM2 proto-oncogene)
- MTOR (mechanistic target of rapamycin kinase)
- PDK1 (pyruvate dehydrogenase kinase 1)
- PTEN (phosphatase and tensin homolog)

Set: PMC3160745__F1
PI-3K/Akt signaling pathway (Pathway Figure Optical Character Recognition, )
Study: PMC3160745
Link: https://pfocr.wikipathways.org/figures/PMC3160745__F1.html
